# Pre-SET domain

Organism: Homo sapiens
Source: Harmonizome dataset InterPro Predicted Protein Domain Annotations
Set type: protein domain
Association: protein-protein domain associations by sequence similarity to domain signatures
Measurement: association by computational motif search

Genes (7):
SETMAR, SUV39H1, EHMT2, SETDB2, EHMT1, SETDB1, SUV39H2

Link: https://www.ebi.ac.uk/interpro/entry/IPR007728
